Compounds and their targets, Probes & Drugs
Organism: Homo sapiens

PD235514: FGFR4 (covalent)
PD235515: FGFR4 (covalent)
PD235516: FGFR4 (covalent)
PD235517: FGFR4 (covalent)
PD235518: FGFR4 (covalent)
PD235519: FGFR4 (covalent)
PD235520: FGFR4 (covalent)
PD235521: FGFR4 (covalent)
PD234803: FGFR4 (covalent; biochemical pActivity 4.7; cellular pActivity 4.7)
PD234807: FGFR4 (covalent; biochemical pActivity 5.11; cellular pActivity 5.11)
PD234630: FGFR4 (covalent; biochemical pActivity 5.17; cellular pActivity 5.17)
PD234645: FGFR4 (covalent; biochemical pActivity 5.19; cellular pActivity 5.19)
PD137251: FGFR4 (covalent; biochemical pActivity 5.46); FGFR1 (biochemical pActivity 5.13)
PD234632: FGFR4 (covalent; biochemical pActivity 5.59; cellular pActivity 5.59)
PD234808: FGFR4 (covalent; biochemical pActivity 5.62; cellular pActivity 5.62)
PD234620: FGFR4 (covalent; biochemical pActivity 5.79; cellular pActivity 5.79)
PD234823: FGFR4 (covalent; biochemical pActivity 5.7; cellular pActivity 5.7)
PD168949: FGFR4 (covalent; biochemical pActivity 5.94)
PD234617: FGFR4 (covalent; biochemical pActivity 5.97; cellular pActivity 5.97)
PD168956: FGFR4 (covalent; biochemical pActivity 6.14)
PD168883: FGFR4 (covalent; biochemical pActivity 6.18; cellular pActivity 6.18)
PD168897: FGFR4 (covalent; biochemical pActivity 6.1; cellular pActivity 6.1)
PD168945: FGFR4 (covalent; biochemical pActivity 6.2)
PD235219: FGFR4 (covalent; biochemical pActivity 6.24)
PD168892: FGFR4 (covalent; biochemical pActivity 6.2; cellular pActivity 6.2)
PD234806: FGFR4 (covalent; biochemical pActivity 6.2; cellular pActivity 6.2)
PD168955: FGFR4 (covalent; biochemical pActivity 6.35)
PD168959: FGFR4 (covalent; biochemical pActivity 6.35)
PD168944: FGFR4 (covalent; biochemical pActivity 6.37)
PD168893: FGFR4 (covalent; biochemical pActivity 6.41; cellular pActivity 6.41)
PD168957: FGFR4 (covalent; biochemical pActivity 6.43)
PD235506: FGFR4 (covalent; biochemical pActivity 6.43; cellular pActivity 6.43)
PD235220: FGFR4 (covalent; biochemical pActivity 6.44)
PD234623: FGFR4 (covalent; biochemical pActivity 6.45; cellular pActivity 6.45); FGFR3 (biochemical pActivity 5.39); FGFR1 (biochemical pActivity 6.12)
PD168835: FGFR4 (covalent; biochemical pActivity 6.49); FGFR1 (covalent; biochemical pActivity 7.51)
PD168953: FGFR4 (covalent; biochemical pActivity 6.52)
PD168943: FGFR4 (covalent; biochemical pActivity 6.56)
PD235527: FGFR4 (covalent; biochemical pActivity 6.57; cellular pActivity 6.57)
PD168947: FGFR4 (covalent; biochemical pActivity 6.59)
PD235526: FGFR4 (covalent; biochemical pActivity 6.61; cellular pActivity 6.61)
